Organism: Homo sapiens
Source: Harmonizome dataset CTD Gene-Disease Associations
Set type: disease
Association: gene-disease associations by manual literature curation
Measurement: association by literature curation

Genes (1410):
HSD17B3 AKR1C1 AKR1C2 AKR1C3 LHCGR ESR1 AR CYP19A1 CYP11A1 ESR2 FSHB STAR LHB PGR CYP1A1 NR1I2 HSD17B1 PIM1 NR5A1 MSMO1 CYP17A1 PRLR ALAS1 HSD11B1 S100A8
MAPK1 FSHR GSR ACOX1 GNRH1 FABP3 AHR HSD17B10 C3 DDIT4 IGF1R INHBB NR2F2 UGT1A1 SHBG GADD45G KISS1 PRKCA VIM CYP1B1 NR3C1 EIF4E IGF2 PLPP3 LRG1
CCND1 UGT2B17 FASN SFN HOXA10 CXCR4 SRD5A1 KLF9 NR1I3 TSHB ARG2 DNAJB9 IGF1 CYP3A4 GOT1 IDI1 TSC22D1 NR4A1 CDT1 HSD3B1 PAPSS2 KRT17 SQLE SLC2A2 CTNNB1
IGFBP5 PIM3 VASP PPP1R3C HSPA4L LDHA VEGFA STMN1 PROM1 HSD11B2 IL1B CLU DEK DHRS3 DUSP6 TGM2 SOX4 PPARGC1A HPRT1 ODC1 IRS1 CCN1 CTSC FZD5 CAT
MAPK3 TIPARP SLC15A2 CYCS SELENBP1 HSD17B2 BAX TMPO GJB2 CYP2B6 ABCB1 NDRG1 GAS6 INMT EGR1 SGK1 MYLK ATP5PO MFAP4 ENO1 DNMT3A SEC61A1 PRL DTL LCN2
NPM1 STEAP4 CBFA2T3 ACTB EPHX1 PLD1 ATP1B1 FOS BUB1B FABP5 FADD HAO2 ATF3 CCT3 INHA CYP26A1 TGFB3 PEPD RPS27L PRSS35 CASP3 HSP90AA1 BSG PDLIM1 HSD3B2
CKB CP HES1 BHLHE40 ORM1 APOA4 GPX1 HOXA1 SLC39A4 ATP6V1A ALDOA EGFR ABCC4 MGP ITPR1 CEBPA THRA RPS19 DIO2 CDH2 HSPE1 EEF2 TST CDKN1C COMT
INHBA CYB5A TNS1 AQP1 KLK3 SHH ACTG2 MYH10 ADORA2B BMP4 BMP2 FOXO3 IL1R1 MKI67 NMT1 EPHA7 PADI2 TFCP2L1 THRB CKS1B EBP NFIX JUND HIPK2 ZFP36L1
S100G H2AX ABCC3 HBP1 KIF1B GMNN SLC1A4 PDGFRB CEBPD HSPA9 MYC GJA1 PNPLA2 TGFBR2 HSPA5 SOD1 ARG1 ATP2A2 HSPH1 GALT CCNB1 NEBL IPO4 KLHL24 ALDOB
PKM RAD51 DBP CEBPB SREBF1 CDC20 FHL2 RARA DUT ALCAM MYH6 ARNT ALDH1A1 WNT4 NDRG2 DUSP1 INSL3 PAFAH1B3 SEPTIN11 AKAP12 GADD45B MGST3 PCNA ID1 CDK4
SLC29A1 PER1 CASP9 DNMT1 HSPB1 CGB3 IGFBP6 MAF KRT8 MSMB ANXA1 CXCL10 IER5L CYP3A5 INSIG1 GPX3 DGAT2 TGFB2 HSP90B1 S100A10 SMAD7 PFKFB3 PRKCZ CRHR2 ARL4D
SULT1E1 SERP1 TUBA1A CD9 NQO1 CCND2 TFF1 ACAA2 ATP6V1B2 ERBB3 ALDOC FXYD3 DDIT3 CTSB CPXM2 ITGA1 TGFB1 BTG2 GSTT2 KIT SOCS2 CLDN1 CAV1 PKLR RBP1
FGL1 CLCA1 CA2 PGAM5 CDKN2C PDCD5 EFHD1 ATP5F1E CYP51A1 CTSD ATP5F1B FST MCM5 CREG1 SLC13A2 IMPDH2 SCD TPPP3 GGNBP2 SKAP2 RBBP8 MGLL TNF HSD17B11 DHCR24
KIF20A CDKN3 OPRL1 GLI1 ACLY GHR JUN RAB14 GPRC5A SPRR1A ARPC1B ENC1 CYP24A1 FADS2 GSK3B NOTCH2 SPSB1 CLDN5 HDAC1 CPTP NCOA1 KLF4 SOD2 HMOX1 MT2A
ATF2 CXADR RFC5 FBN2 LSS SMARCA4 LDLR NRP1 DHCR7 WFDC2 GDA HPGD FDPS MCM6 H2AZ1 DIO3 GNRHR NOTCH1 RRP9 MRPL15 GADD45A LY6E DNAJB1 F2R HMGB1
TPD52L1 SLC27A1 CSRP3 PAK1IP1 TCF25 AK1 PDIA3 ITGB6 DYNLL1 CDH11 GREB1 CTSL JUNB CD36 FKBP11 ESRRA CTSH TPM1 MDK PDCD6 PTEN BAD LAMB3 SLC3A2 SRD5A2
ORM2 TMPRSS2 POLE4 MPP1 PDGFA SPAG5 LUM CYP1A2 XDH SFRP2 CDKN1A CYP2E1 TFRC GSTM1 MCL1 CDK2AP1 CTSA DNAJC15 NDUFB5 SHISA5 LPAR1 PRSS23 CALR HOXB6 PSMC5
TUBB2A C1QA ADIPOQ SERPINE1 GLUL CDC25C ADH1A PRKCE NFIA TRIP13 NADK TBC1D1 FAS RFC3 AHNAK TFPI H1-2 EPHX2 BCL2 KRT18 NR5A2 COL6A1 ARRDC3 HSPA1A LPL
CDH1 RAB15 ITM2C MEOX1 TGFA PSMB5 BCAT1 COL6A3 KCNMA1 TUBB6 MCM10 ABCB9 AHCTF1 CEACAM1 SPC25 GH1 ASNS CCNE1 ACTA2 CRH EZH1 ASGR2 SARAF PI4K2B MRPL49
ITPK1 TXNIP CISH EGR3 NFKBIA CCND3 VCL FEN1 MGST1 CCNA2 ACTN2 TCF21 WAS MYL6 LFNG MYH14 ZEB1 SDC1 GSTA2 RORA RND3 CLDN4 IRF7 ACTA1 CYP2C8
GALR2 PGLYRP1 NRIP1 ATP5F1A CSTB FOLR1 ME1 E2F8 KPNA2 SFPQ ALDH6A1 CDK2 ALPL SOCS3 MEG3 SMARCA5 MEN1 NUMA1 CNDP2 SLC44A4 SMOC1 GNMT MAD2L1 MVD FN1
PBK DDX46 ALPP ACSS1 FAM20C BSPRY AQP9 MIR363 IFIT1 NEDD9 MYB SPRR2B XBP1 CPT2 PSEN1 SDC4 UBTF ASRGL1 KIF2C PDIA4 IGFBP1 BDNF HMGCS1 DIO1 GSTM3
LMNB1 CALML4 SRPRA RAN UHRF1 PCK2 TP53 ID2 CPT1A STC2 BAIAP2 WNT11 AMH MRPS18B TOMM40 NDUFB2 PDLIM3 MIR135B SCARB1 AKT2 PDIA6 CDK1 IL6 POMC IGFBP4
CYP8B1 DNMT3B CARD10 DDX6 BCAT2 MCCC2 GPNMB DUSP5 EZR CXXC5 RAI14 CYP7A1 NFIL3 SAT1 PADI1 STXBP1 FANCC GSTO1 TNNI2 UCK2 SLC30A1 HADH LEP GUSB GNAO1
KRT23 SCNN1A RAB8B CD38 PSAT1 LTF DPP4 BRCA2 ARF4 PFN1 PIGR CENPU ITGB3 RAD54L2 KRT19 BRIX1 BIRC5 CPEB2 B4GALT1 HMGCL SLC41A2 TPI1 WDHD1 ABCG5 SLC11A2
IFNG ADRA2C ACBD3 NRTN SLC26A2 DDX3X SPC24 SERPINA1 ANXA3 RXRA KDR CDC25B ATP1A1 AKT1 JPT1 GLB1 LTBR LIMA1 NPPC TSPAN8 ELOVL3 RRS1 NCOA4 SYNJ2 IGFBP2
PLK2 GSTP1 SIAH2 IRF6 NID2 ACY1 TSKU APRT CCT6A ELOVL2 TYROBP EFNB1 FGB SMAD2 NTRK2 GSTM2 CREM BTG1 HMGB2 GSN ELOVL6 GSTA3 PFN2 ATP5PD SET
PPP3R1 LTBP1 TACSTD2 RPN2 MMD OLFM1 G0S2 ICAM1 TSC22D3 CDC6 MAPK11 DLC1 EMP2 PDGFRA SLC2A1 IFRD1 B2M CITED2 BIN1 CRK MTHFD1 TMT1A CAPRIN1 HSPA8 UBE2C
NAMPT ACSS2 DSP CAMK2N1 BHLHE41 TNNC1 SLC40A1 FBXO33 ROGDI GAPDH ZFP36 TOP2A GPT2 CCL8 HTRA2 MKNK2 CRIP1 CBR1 TNFRSF12A MBP CELA3B PTTG1 FMO1 BASP1 CRISPLD2
PFKM CSNK2A2 EIF1 PSMC3 LASP1 ELAVL1 OXT MMP14 STAT1 CLCN1 CCNE2 SF3A1 TK1 SMTNL2 XPO4 POLR2J SORBS1 AGR2 KAT2B ETV5 IVD FKBP5 COX5B NT5DC2 PSMB10
CHAF1B ABCB4 FGFR2 MRC1 BOK SHMT1 HYOU1 GRPEL1 PRODH ATP1B3 SSU72 COL12A1 SPON1 SLC25A10 SCGB2A2 CAPN9 ALPG CASP8 ARPC3 STAT3 RELA EGR2 ANP32A PRDX4 COX5A
ISYNA1 SIRPA SLCO2A1 PYGM LOXL1 LOX EGLN1 PDK2 NPC2 FLNA PVALB RAMP1 PPARG CREBBP SERF2 CYBRD1 TTYH2 SOX2 TXNL1 EVA1B ENY2 LMOD1 SLC25A25 SSTR2 PDE6D
AMBP TUBB2B CYB5B CDCA5 RAB31 LGALS3 ABCG2 YWHAB FUS CFI LYZ OLFML3 EDN1 JUP TNFAIP8 NSDHL SMC2 TH H1-0 PPL MELK UBAP2L OVOL1 RASA4 CD8B
ANKH OSBPL5 LMO3 GSTA1 MAFF MAP1B MTUS1 ELF3 POR SFRP1 FOXP1 GRB2 TIMP3 DHH HSD17B8 NMRAL1 ITGB1 RBPMS2 TNFRSF11B FAT1 FBLN1 LMCD1 IRAK1 TMEM97 PPARA
PTK2 TNFRSF19 THBS1 PSMB8 SNAI2 HADHB ELOVL5 WARS1 COL5A2 BID ID3 PSMB1 UBE2I CRABP2 PSMA2 NUCB2 CSK SERPING1 SULF2 STC1 RPS6KA3 CSPG5 CHUK ACACA PTCH1
PLTP CAMK2B IL4R CPE EFNB2 PPARGC1B UBE2T TLR2 ADAM17 ACADVL ACADL POSTN SLC6A3 NUP35 PPP1R14C DNAJC19 HAUS4 HMGCR IL4 HTATIP2 MAP2K4 CFH PTPN11 HSD17B7 IER3
MVP TXNRD1 RRM2 DBH NHERF1 TACC3 SLC25A20 CGA MIR20B CARD6 CCNB2 HOXA11 DHX15 PDCD11 TP53INP2 HES2 BMP6 RPL22L1 NUCLEOLIN BCL3 ALAS2 SUSD3 ARHGEF17 NIBAN2 SERPINE2
F2RL1 MAPK10 GSTK1 ALDH3A2 AK4 PPP1R12A THY1 ALDH1A3 GLUD1 MUC1 MYBL2 SLC2A4 RPL6 DDAH1 RTN4 SOCS1 CDCA8 DYNLT3 FAM110C PGPEP1 NSG1 DKK2 BRCA1 MFAP5 XPNPEP1
DEPTOR NAAA RBMS3 SPRR2A PNLIPRP1 CTNNA2 XPNPEP2 ENO3 SC5D MAOA ADIPOR2 YWHAE CELA1 MED14 RPS29 ZP3 RNPS1 THOC2 HBG1 PSMD5 ASH1L TMEM39A C4A TIMM10 CDC42EP1
MDN1 CDCA3 ATP2B1 NUPR1 ETS2 SDC2 EZH2 WNT5A LAMC2 EXO1 ABCC1 MEIG1 GDF9 EPHA3 HOXA9 SV2B CHAC2 NDUFB9 RASSF1 SLC1A5 PTBP2 HIRIP3 SMIM3 RPL36 ABHD12
RGS16 POU5F1 CYP4B1 HELLS CKM NFKB1 CAPN1 CCNA1 IL6R ACSL3 MTHFD2 ZWINT MCM7 RACGAP1 RPSA SORBS3 GNG5 GRPEL2 MAPT CLIC3 PFAS CHEK1 STAT5A ASPM NFKBIZ
RAD51AP1 ATF4 KIF23 ITGA6 RBP4 ATM BMPR1B SCX JMY DOK4 OAZ2 LHFPL2 RCOR2 AP3M1 PRKX GNG12 BIRC6 TTC39C TOX SIPA1L2 RETN ACP5 FBN1 COL18A1 DBI
BMP7 FKBP4 GBP2 CD14 CD44 F10 SLC12A2 SESN1 BCL2L1 SLC66A3 TIMP2 PNPO ACE FOXO4 LAP3 RRM1 MRPL19 NFKB2 TCF4 LITAF RALGAPA1 HDC SLC1A3 DLGAP4 MAP1A
CUX2 OSR2 SPP1 EPCAM TUBB3 FOSL1 HIPK1 RELB GAL GFM1 IMPACT MXD4 EIF1AX ERC2 TOR1B CLEC11A RALGPS2 GOLM1 PRRC2C WLS SLC25A19 ISOC1 ASS1 CXCL12 PLCB1
FADS1 SBK1 ARSB CCT8 ALG2 EEIG1 BCL2L13 PNKD SEC23B ANO1 SOSTDC1 CD55 CPAP MFAP2 EHD2 PTPRA H2AZ2 PPFIBP2 CD86 FZR1 KLF5 MMP7 SOX9 UGDH SEC14L2
MYCBP UBE2J1 CPA1 MFHAS1 SDC3 SLC39A7 MLPH NIT1 SERPINA5 WFDC1 SLC22A7 NPDC1 EWSR1 FJX1 CD68 TPM3 BOP1 CDKN1B TYMS GIPC1 NECTIN2 PTPRN2 DKK1 TCEA3 ARMCX3
SURF4 LMO4 NELL2 RPS4X DLG5 COQ3 AQP5 ROBO1 NEO1 PTGS2 NR1D1 MT1A IRS2 CKS2 IL1R2 RAB27A IGFBP3 SH3BGRL CD3G MYO1D CNN2 CD24 GEMIN4 ARRDC4 DNAJC9
MLLT3 TLE1 SATB1 FGF13 PHGDH HP GRN FGFR3 IDH1 SERPINH1 KLF10 SPRR2E VSTM4 BUB1 NCF2 MARCKS CDC42 COL1A1 PDIA5 PMP22 DLG4 PLXDC2 PDK3 WNT7A PCP4
CELF1 PARVA EHD4 PTPRR MSH2 BAG3 MAP2K6 ABCC2 TF JAK1 DNAJB4 DCN SLC7A5 PPFIBP1 SRSF10 SPRED2 NIPBL REV3L DMGDH NDUFS5 EPHA4 PTPN21 ENO2 KNL1 PSMD6
COL15A1 FCGRT TIAM1 WFS1 GPATCH4 GSTT1 MYH7 PIK3CA AOC3 PSMD11 GCGR SELPLG CDK2AP2 GNAT1 CDKN2B NDUFS3 BCKDHA ADRA1B LTBP4 CNTN1 PDCD6IP ELOVL1 NHERF2 TNFAIP6 RBM14
CISD1 PTPRJ ABHD14B NGF MAP2K1 CYP7B1 PHB1 DDC ZC3H10 CSRNP1 SPRR2G RAPH1 PTPRN UNG TSPO CDC42EP3 BAIAP2L1 COMTD1 LPP AKAP13 FGD4 ELF1 PUS1 IFRD2 MRPS21
CCN2 CPN1 PPP1R2 RPL13A CLMN CPOX CENPN LGALS7 RASSF4 DTNA ADAMTS9 NCALD HIBCH ACMSD RFC2 PPIC EXT1 CDC14B CENPM SLC39A6 COLEC12 GCLC S100A6 HIF1A IL18
SULT1A1 ENPP2 GDF15 PDE4B DNAJB11 CRABP1 EPHA1 RPS15A ADCY6 SERPINB1 PPP1R14A KRT13 ASGR1 HSP90AB1 FAM107A NOP58 MMP11 ST14 SMPDL3A SLC1A2 GAD1 SELENOP HBB CSNK2B ANKRD10
AACS C6 SLK SNCG ANTXR1 AVPI1 DYRK2 NEXN SMOC2 MBNL1 COX7B RHOBTB1 ST3GAL6 PLAC8 ZNF212 GALM OGN HSPA4 IL1A KY DRG2 NUP58 AP1S1 CD82 PGM3
NR1H3 HNRNPAB ANGPTL2 FNDC3B MOGAT1 PDLIM2 PDPN ARPC2 LGALS1 SLC10A1 MCM2 IFITM2 KCTD12 EEF1D TYRO3 CABLES1 PROX1 CCT7 CHGA NUDT1 ZYX LAMA2 GSS MIR574 ACADM
SSR3 GNA12 JMJD6 RASL11B MEST ACTR3 MARCKSL1 RIGI CD151 P4HA2 ALDH4A1 FAM107B FAM3D RDH11 RAPGEFL1 HEXD SLC26A7 TLL2 TRIM16 COX6A2 TFAP2C AURKB PTPRG MSX2 KRT15
LSR MTHFD1L RRAS SPRY4 ECM1 ENPP3 NOP56 GCH1 SLC2A3 GULOP

Gene set: Disorders of Sex Development
Link: http://ctdbase.org/detail.go?type=disease&acc=MESH:D012734
